GO term: neutrophil-mediated killing of gram-negative bacterium
Species: Mus musculus
Database: Gene Ontology annotations
Description: The directed killing of a gram-negative bacterium by a neutrophil.
Identifier: GO:0070945
Synonyms: neutrophil mediated killing of gram-negative bacterium
Parent terms: is a neutrophil-mediated killing of bacterium; part of defense response to Gram-negative bacterium
Aspect: biological process
Evidence codes: IBA biological aspect of ancestor; IDA direct assay; IEA electronic annotation; IGI genetic interaction; IMP mutant phenotype; ISO sequence orthology; ISS sequence or structural similarity

Genes annotated directly (6):
- Dao (D-amino acid oxidase): involved in, IDA PMID:25425233; ISS
- Elane (elastase, neutrophil expressed): involved in, IEA; ISO
- F2 (coagulation factor II): involved in, IEA; ISO
- Trem1 (triggering receptor expressed on myeloid cells 1): acts upstream of or within, IGI with Trem3 PMID:23241959 | involved in, IBA
- Trem3 (triggering receptor expressed on myeloid cells 3): acts upstream of or within, IGI with Trem1 PMID:23241959 | involved in, IBA
- Tusc2 (tumor suppressor 2, mitochondrial calcium regulator): acts upstream of or within, IMP PMID:24042119
